Disease: X-linked spermatogenic failure 8
Species: Rattus norvegicus
Database: Rat Genome Database disease ontology annotations
Description: A spermatogenic failure characterized by sperm with head and midpiece defects, deformed and detached acrosomes, and markedly reduced progressive motility that has material basis in hemizygous mutation in the CYLC1 gene on chromosome Xq21.1.
Identifier: DOID:0070599
Synonyms: SPGFX8
Parent terms: is a X-linked monogenic disease; is a spermatogenic failure
Evidence codes: ISO sequence orthology; ISS sequence or structural similarity

Genes annotated directly (1):
- Cylc1 (cylicin 1): ISO from ClinVar; ISS from MouseDO | susceptibility, ISO from OMIM
